Organism: Homo sapiens
Source: Enrichr library Virus-Host PPI P-HIPSTer 2020
Set type: human proteins that interact, or are predicted to interact, with a virus or viral protein
Resource: http://phipster.org/

Genes (23):
- BAG3 (BAG cochaperone 3)
- STAT1 (signal transducer and activator of transcription 1)
- STAT3 (signal transducer and activator of transcription 3)
- PXN (paxillin)
- YWHAB (tyrosine 3-monooxygenase/tryptophan 5-monooxygenase activation protein beta)
- YWHAH (tyrosine 3-monooxygenase/tryptophan 5-monooxygenase activation protein eta)
- VCAM1 (vascular cell adhesion molecule 1)
- ITGA4 (integrin subunit alpha 4)
- CSNK2A1 (casein kinase 2 alpha 1)
- SFN (stratifin)
- YWHAE (tyrosine 3-monooxygenase/tryptophan 5-monooxygenase activation protein epsilon)
- YWHAG (tyrosine 3-monooxygenase/tryptophan 5-monooxygenase activation protein gamma)
- ATM (ATM serine/threonine kinase)
- YWHAZ (tyrosine 3-monooxygenase/tryptophan 5-monooxygenase activation protein zeta)
- CDK2 (cyclin dependent kinase 2)
- PHKG2 (phosphorylase kinase catalytic subunit gamma 2)
- BRCA1 (BRCA1 DNA repair associated)
- YWHAQ (tyrosine 3-monooxygenase/tryptophan 5-monooxygenase activation protein theta)
- HSP90AA1 (heat shock protein 90 alpha family class A member 1)
- FN1 (fibronectin 1)
- SRC (SRC proto-oncogene, non-receptor tyrosine kinase)
- CTNNB1 (catenin beta 1)
- GRB2 (growth factor receptor bound protein 2)

Set: Hepatitis C virus subtype 1a NS5A protein
